Disease: Measles
Species: Homo sapiens
Database: DisGeNET, all sources
UMLS: C0025007
Class: Disease or Syndrome

Score 0.3 or more (1):
- CD46 (CD46 molecule)

Score 0.1 to 0.3 (1):
- SLAMF1 (signaling lymphocytic activation molecule family member 1)

Score below 0.1, mostly text-mined (111):
- MRC1 (mannose receptor C-type 1)
- NECTIN4 (nectin cell adhesion molecule 4)
- IFNG (interferon gamma)
- PLAAT4 (phospholipase A and acyltransferase 4)
- RIGI (RNA sensor RIG-I)
- CEACAM5 (CEA cell adhesion molecule 5)
- IL2 (interleukin 2)
- MYBPH (myosin binding protein H)
- TLR4 (toll like receptor 4)
- ROBO3 (roundabout guidance receptor 3)
- ADAR (adenosine deaminase RNA specific)
- HLA-DRB1 (major histocompatibility complex, class II, DR beta 1)
- IFNAR2 (interferon alpha and beta receptor subunit 2)
- IL6 (interleukin 6)
- MX1 (MX dynamin like GTPase 1)
- POLA1 (DNA polymerase alpha 1, catalytic subunit)
- PYCR1 (pyrroline-5-carboxylate reductase 1)
- SLC5A5 (solute carrier family 5 member 5)
- STAT1 (signal transducer and activator of transcription 1)
- IL18R1 (interleukin 18 receptor 1)
- MYOM2 (myomesin 2)
- EBI3 (Epstein-Barr virus induced 3)
- IFI44L (interferon induced protein 44 like)
- RBPMS (RNA binding protein, mRNA processing factor)
- IFIH1 (interferon induced with helicase C domain 1)
- AKT1 (AKT serine/threonine kinase 1)
- ALB (albumin)
- APRT (adenine phosphoribosyltransferase)
- ASAH1 (N-acylsphingosine amidohydrolase 1)
- CALM1 (calmodulin 1)
- CALM2 (calmodulin 2)
- CALM3 (calmodulin 3)
- CANX (calnexin)
- KRIT1 (KRIT1 ankyrin repeat containing)
- CD19 (CD19 molecule)
- MS4A1 (membrane spanning 4-domains A1)
- TNFRSF8 (TNF receptor superfamily member 8)
- CHEK1 (checkpoint kinase 1)
- CSF2 (colony stimulating factor 2)
- SARDH (sarcosine dehydrogenase)
- DPT (dermatopontin)
- EGFR (epidermal growth factor receptor)
- ERBB2 (erb-b2 receptor tyrosine kinase 2)
- FLNB (filamin B)
- FOLR1 (folate receptor alpha)
- FOLR2 (folate receptor beta)
- CBLIF (cobalamin binding intrinsic factor)
- GLB1 (galactosidase beta 1)
- HLA-A (major histocompatibility complex, class I, A)
- HLA-DQA1 (major histocompatibility complex, class II, DQ alpha 1)
- HPRT1 (hypoxanthine phosphoribosyltransferase 1)
- HSPA5 (heat shock protein family A (Hsp70) member 5)
- IFN1@ (interferon, type 1, cluster)
- IFNA1 (interferon alpha 1)
- IFNA13 (interferon alpha 13)
- IFNAR1 (interferon alpha and beta receptor subunit 1)
- IFNR (interferon production regulator)
- IL4 (interleukin 4)
- IL4R (interleukin 4 receptor)
- IL7R (interleukin 7 receptor)
- CXCL8 (C-X-C motif chemokine ligand 8)
- IL10 (interleukin 10)
- IL12B (interleukin 12B)
- IL13 (interleukin 13)
- IL17A (interleukin 17A)
- IDO1 (indoleamine 2,3-dioxygenase 1)
- IRF3 (interferon regulatory factor 3)
- KPNB1 (karyopherin subunit beta 1)
- LAMC2 (laminin subunit gamma 2)
- LBR (lamin B receptor)
- LSAMP (limbic system associated membrane protein)
- MFAP1 (microfibril associated protein 1)
- MTR (5-methyltetrahydrofolate-homocysteine methyltransferase)
- MYD88 (MYD88 innate immune signal transduction adaptor)
- OCA2 (OCA2 melanosomal transmembrane protein)
- PRDX1 (peroxiredoxin 1)
- EIF2AK2 (eukaryotic translation initiation factor 2 alpha kinase 2)
- PVR (PVR cell adhesion molecule)
- SARS1 (seryl-tRNA synthetase 1)
- SRL (sarcalumenin)
- CCL1 (C-C motif chemokine ligand 1)
- CCL20 (C-C motif chemokine ligand 20)
- STAT2 (signal transducer and activator of transcription 2)
- TFPI (tissue factor pathway inhibitor)
- TLR2 (toll like receptor 2)
- TLR3 (toll like receptor 3)
- TRIM25 (tripartite motif containing 25)
- USO1 (USO1 vesicle transport factor)
- PROM1 (prominin 1)
- NR1I2 (nuclear receptor subfamily 1 group I member 2)
- NXF1 (nuclear RNA export factor 1)
- KDELR2 (KDEL endoplasmic reticulum protein retention receptor 2)
- WDR5 (WD repeat domain 5)
- AGTPBP1 (ATP/GTP binding carboxypeptidase 1)
- SEC14L2 (SEC14 like lipid binding 2)
- ATP2C1 (ATPase secretory pathway Ca2+ transporting 1)
- LAMP3 (lysosome associated membrane protein 3)
- ERVW-1 (endogenous retrovirus group W member 1, envelope)
- CD207 (CD207 molecule)
- TLR8 (toll like receptor 8)
- MFSD6 (major facilitator superfamily domain containing 6)
- SARS2 (seryl-tRNA synthetase 2, mitochondrial)
- APOBEC3G (apolipoprotein B mRNA editing enzyme catalytic subunit 3G)
- ERVK-6 (endogenous retrovirus group K member 6, envelope)
- CAMKMT (calmodulin-lysine N-methyltransferase)
- AGBL2 (AGBL carboxypeptidase 2)
- VMA22 (vacuolar ATPase assembly factor VMA22)
- TRIM5 (tripartite motif containing 5)
- RBM45 (RNA binding motif protein 45)
- MIR31 (microRNA 31)
- ERVK-20 (endogenous retrovirus group K member 20)
